Organism: Homo sapiens
Source: Gene Ontology annotations
Aspect: biological process
Evidence codes: IBA biological aspect of ancestor; IMP mutant phenotype

Genes annotated directly (1):
- SPATA18 (spermatogenesis associated 18): involved in, IMP PMID:21264228; IBA

GO term: mitophagy by internal vacuole formation
The process in which cells degrade mitochondria by inducing a vacuole-like structure which directly engulfs and degrades the unhealthy mitochondria by accumulating lysosomes.
Identifier: GO:0035695
Parent terms: is a autophagy of mitochondrion
